# Sec61 translocon complex

Organism: Candida parapsilosis CDC317
Source: Gene Ontology annotations
Aspect: cellular component
Evidence codes: IEA electronic annotation

A translocon complex that contains a core heterotrimer of conserved alpha, beta and gamma subunits, and may contain additional proteins (translocon-associated proteins or TRAPs); in budding yeast the core proteins are Sec61p, Sbh1p, and Sss1p. The Sec61 translocon complex functions in cotranslational and posttranslational translocation events.

Genes annotated directly (1):
- CPAR2_803070 (Arf family guanine nucleotide exchange factor): part of, IEA

Identifier: GO:0005784
Parent terms: is a translocon complex
